Organism: Homo sapiens
Source: miEAA, GO Annotations indirect mature

microRNAs (56):
hsa-miR-1185-5p, hsa-miR-1255a, hsa-miR-1255b-5p, hsa-miR-1275, hsa-miR-140-5p, hsa-miR-199a-5p, hsa-miR-199b-5p, hsa-miR-200b-3p, hsa-miR-200c-3p, hsa-miR-2392, hsa-miR-296-5p, hsa-miR-30c-1-3p, hsa-miR-30c-2-3p, hsa-miR-3125, hsa-miR-3151-5p, hsa-miR-324-5p, hsa-miR-3605-5p, hsa-miR-3679-5p, hsa-miR-3916, hsa-miR-4302, hsa-miR-4320, hsa-miR-4447, hsa-miR-4472, hsa-miR-4525, hsa-miR-4665-5p,
hsa-miR-4700-5p, hsa-miR-4723-5p, hsa-miR-4733-5p, hsa-miR-4781-5p, hsa-miR-484, hsa-miR-486-3p, hsa-miR-491-5p, hsa-miR-5010-5p, hsa-miR-5090, hsa-miR-5187-5p, hsa-miR-5698, hsa-miR-574-3p, hsa-miR-625-5p, hsa-miR-6501-3p, hsa-miR-6721-5p, hsa-miR-6731-5p, hsa-miR-6742-5p, hsa-miR-6775-5p, hsa-miR-6788-5p, hsa-miR-6796-5p, hsa-miR-6859-5p, hsa-miR-6870-3p, hsa-miR-6870-5p, hsa-miR-6871-5p, hsa-miR-6878-5p,
hsa-miR-7111-5p, hsa-miR-744-5p, hsa-miR-8085, hsa-miR-8485, hsa-miR-873-5p, hsa-miR-874-3p

microRNA set: cis-trans isomerase activity (GO:0016859)
